Organism: Mus musculus
Source: Enrichr library Allen Brain Atlas
Set type: genes expressed above or below the brain average in a brain structure
Resource: http://www.brain-map.org/

Up-regulated or higher (301):
Crebl2, Anln, Abcc2, Chrna5, Nsun4, Lrrc49, Asb1, Pdlim2, Dbh, Aqp2, Or4q3, Upf2, Anxa4, Zcwpw1, Ovgp1, TAS2R7, Cast, Plcxd3, Samd11, Ppm1a, Ocm, Corin, Tmigd1, Gsdmd, Pdilt,
Rnf222, C9orf72, Mtrr, Eps8l1, Grhpr, Pld1, Glra4, Tmem192, Nol7, Pkmyt1, Tespa1, Rida, Chaf1b, Fan1, Nyx, Exosc4, Gpr37, Nhlrc1, Ap1g2, Aldh1a1, Kctd9, Vipr2, Slc39a14, ZNF384, Gls,
Fam124b, Yars1, Dnpep, Gmps, Akap8, Tff3, Mab21l1, Chaf1a, Nr1h4, Or56a3, Nox3, Eml2, Spsb2, Glrx5, Pfkfb2, Sv2c, Clcn5, Prss42, Tm7sf2, Tbx15, Dach2, Usp50, Fa2h, C1qb, Steap2,
Fam163a, Dbx1, Mto1, Eif2b3, Tgif1, Mrgprf, Plekhg3, Nsmaf, Il22ra1, C12ORF65, Trim36, Syt9, Ddt, Fgd5, S100b, Exd1, Amigo3, Twist2, Pcmtd1, B3gat3, Insl6, Cdc6, Gcsh, Mrap2, Tgfb1i1,
Ttf2, Fyttd1, Casp14, Nhlh1, Fndc8, Cd83, Psmd5, Armcx6, Hrh1, Fkbp11, Fnta, Nacc2, Itgb5, Slc38a4, Cish, Apln, Gjb1, Pdgfrl, Atp5pf, Bpifb1, Ap3s2, Slc10a4, Tmprss12, Tubgcp3, Phospho2,
Ttc23l, Slc22a3, Pgghg, Nme5, Tonsl, Napsa, Vsx2, Slc9d1, Or4b1, Dnlz, Trim59, Stat2, Ufc1, Csgalnact2, Ca13, Nod2, Dguok, Gjd3, Clrn3, Sec24a, En1, Rfk, Gjd4, M6pr, Slc6a2,
Hcrtr1, Tyrp1, Myom3, Pafah1b3, Gstm1, Slbp, Maob, S1pr3, Ttbk2, Lhx5, Tph2, Npas1, Pilrb1, Rragb, Irx2, Ampd2, Trim7, Eef1d, Ppl, Adamdec1, Tbx21, Agpat3, Nodal, Msto1, Slc6a4,
Lrrc69, Krt16, Ptger2, Kcnk18, Cacybp, Sox5, Dtd1, Abraxas2, Minar1, OR2T8, Ppcs, Tshr, Entpd3, Kdm2b, Rassf1, Fam78b, Glra1, Nrbp1, Tufm, Slc4a9, Itpkc, Nkrf, Reg3a, Bbs4, Ggct,
Grb7, Gpha2, Klf1, Impg1, St3gal3, Tubb4a, Rassf4, Tent5d, Raver1, Slc45a3, Elf4, Ndufb5, Ppil3, NAT6, Zdhhc12, Hoxb8, Hlx, Coq7, Krtcap2, Ttc9c, C14ORF119, Usp39, Oprd1, Prdx2, Rtn2,
Pdcd2, Bbs5, Gch1, C1ORF233, Dip2c, Pgm3, Gtf2a1l, Lsm5, Ddc, Amtn, Gsdme, Acadm, Dcp1b, Adipor2, Galm, Snx6, Tssk4, Adamts2, Cdh23, Oasl2, Ankrd24, Optn, P2rx5, Fstl1, Aldoc,
Sptlc3, Capza1, Higd1c, Odf4, Fgfr4, Lrrc27, Atpsckmt, Glrb, Pip, S100a9, Cstb, Esyt1, Taf5, Senp5, Slc36a4, Crebzf, Plb1, Blmh, P2rx6, Dnajc1, Rnf152, Slc29a2, Fam8a1, Mmel1, Slc18a2,
Steap4, Slc16a12, Sgpp2, Zscan10, Spp1, Orai1, Mkrn2, Zcchc17, Fcf1, Pcdhac1, Tsfm, Tbc1d8b, Pam16, Ambn, Gata3, Gpr75, Surf2, Rassf6, Ermp1, Ddx47, Prss56, Slc40a1, Rab30, Ppp2r2b, Slc17a8,
Pex14

Down-regulated or lower (300):
Efna2, Slamf9, Mcoln2, Foxd1, Bsx, Cd37, Gpr15, Dbx2, Cck, Snai3, Pcdhga10, Cryzl1, Scube2, Itgae, Pknox2, Gpr146, Nckap1l, Cnot3, Klk12, Tmod4, E2f5, Nek11, Prg2, Il21r, Amhr2,
Ncf2, Gabrg3, Prr15l, Sra1, Arhgap28, Slc17a3, Pcdhga9, Etv4, C19ORF67, Kmo, Wnt10a, Mrc2, Srsf7, Mical2, Cabp5, Tnik, Mmd, Kcnip2, Lpcat3, Pheta2, Six3, Mertk, Ripor2, Ccl24, Rorb,
Dscaml1, Arhgap45, Unc5c, Bmp4, Mc1r, Islr, Pcdhga12, Muc15, Vax1, Gng10, Lgals4, Cep57l1, Sp110, Celf2, Zdhhc6, Lrrc19, CYP21A2, Pcdh8, Npas2, H2az2, Fzd10, Top2b, P3h3, Dsg1a, Exoc3l2,
Spib, Frmd6, Islr2, Cnksr1, Plcb2, Alpk1, Cd300ld, Foxo1, Satl1, Dio2, Cyb5d2, Gins2, ZNF729, Tbx10, Fcgr2b, Limd2, Pth, Ttpal, Slco2b1, Hoxa7, Ercc8, Glce, Gtf2a1, C8ORF76, Abcb7,
Zbtb37, Traip, Lsm6, C3ar1, Dsc3, Ang, Syt8, Calb1, Bdh2, Casp3, Mad2l2, Piwil1, Kctd16, Podnl1, Efna1, Btg3, Itgal, Il18, Tm9sf1, Il18r1, Celf3, Sult1b1, Gabra4, Ccdc122, Atp7a,
Rbm14, Hes5, Camk2a, Shc1, Prkcg, Pole, Cd84, Nat14, Clk4, Tnfrsf18, Csf3r, C9ORF142, Pcdhgb4, Serpina7, Sprn, B4galt4, Pdzrn3, Pcdhga7, Fmn1, Lonrf3, Acap3, Or10p1, Spata25, Psmd8, Itgb2,
Sun5, Fstl4, Fbxo6, Malt1, Cnot8, Calhm5, Epsti1, Figla, Slc6a18, Unk, Prelid2, Slc16a11, Hnrnph3, Egr3, Gal3st2, Tbx4, Arx, Ctdsp1, Rfc5, Disp3, Sh2d6, Rhbg, Zfp41, P2ry1, Tceal7,
Pcdhga8, Prrg3, Syt10, Hivep2, Zbtb22, Ap4s1, Serpinb9, E2f3, Tac1, Rtn4rl1, Trps1, Cd300lb, Npy1r, Grk3, Cd300c, Gfer, Ets2, Cebpa, Tnrc18, Polq, Pik3r6, Cst5, Gmeb2, Bag4, Spmip8,
Mtnr1b, Epor, Sphk2, Dnajc16, Rccd1, Cul4b, Met, Pcdhgb5, Erbin, C11ORF84, CYP3A7, Pcdhb5, Syt16, Ptbp1, Amotl2, B3gnt2, Axin2, Tmem121b, Slc66a1, Fgfbp1, Nr3c1, Adam12, Irf5, Foxg1, Bmp2,
Rangrf, Il17re, Xrcc1, C1qa, Prex2, Ramp1, Cacna1g, Isx, Necab1, Mixl1, Dclre1a, Tdrd6, Slc37a1, Ptpn2, Arsi, Mier2, Apbb1ip, Lhx9, Pcdhga4, Pcdhga5, Ccdc57, Ccnc, Lrtm1, Fam81a, Rab3d,
Icam5, Map3k5, C2ORF49, ZNF7, Bahcc1, ZNF43, Rasal3, Hk3, Cuzd1, Lrp5, Mis18bp1, Kirrel3, Pcdhgb2, Mybpc3, Gnrh1, Klf9, Lhfpl2, Bnc1, Dock4, UGT2B7, Fkbp5, Serp2, Saxo2, Or51b6, Sorcs2,
Mylip, Slc46a3, Spata2l, Ndufb11, Fzd3, Mov10, Ntsr2, Gpr33, Xirp1, Gas7, Klf5, Fras1, Plxnb2, Arl4a, Nwd1, C4ORF47, ZNF362, Iyd, Dytn, Dot1l, Cdk5r1, Adam20, Lhx2, Mef2c, ZNF613

Gene list: Pons, behavioral state related
